Organism: Homo sapiens
Source: TFLink, small-scale evidence

Targets (6):
- BAX (BCL2 associated X, apoptosis regulator): inferred by curator [TRRUST]; PMID 22909821, 29087512
- CDKN1A (cyclin dependent kinase inhibitor 1A): inferred by curator [TRRUST]; PMID 29087512, 17157788
- KLK3 (kallikrein related peptidase 3): inferred by curator [TRRUST]; PMID 29087512, 23146908
- KLKB1 (kallikrein B1): inferred by curator [TRRUST]; PMID 29087512, 23146908
- MYC (MYC proto-oncogene, bHLH transcription factor): inferred by curator [TRRUST]; PMID 29087512, 20549547
- TP53 (tumor protein p53): inferred by curator [TRRUST]; PMID 29087512, 17157788

Transcription factor: AATF (apoptosis antagonizing transcription factor)
